Organism: Homo sapiens
Source: miEAA, miRPathDB GO Biological process mature

microRNAs (1):
hsa-miR-106b-3p

microRNA set: histone H3-K36 demethylation
